Compound: PD135383
Species: Homo sapiens
Database: Probes & Drugs

Targets (4):
- CTSB (cathepsin B): covalent
- CTSK (cathepsin K): covalent
- CTSL (cathepsin L): covalent
- CTSS (cathepsin S): covalent
